# ZNF417 (zinc finger protein 417)

Organism: Homo sapiens
Source: ChEA3 tissue library, other lower GI
Content: genes co-expressed with the factor in samples of this tissue

Co-expressed genes (300):
GPATCH2L, EPB41L5, ZNF28, ZNF587B, RBM12B, ZNF808, PEX1, LCORL, UHRF2, ATAD2B, RGPD6, LCOR, PARP8, DMXL1, STXBP5, INO80D, CREB1, ARHGAP42, STXBP4, WDR7, RBM15, RLF, RIC1, CSNK1A1, LRIG2,
MKLN1, RICTOR, PPP6R3, PHF20L1, NRIP1, DOP1A, TRPM7, DMXL2, ARIH1, RP11-1023L17.1, TMF1, ARAP2, MCM9, BIRC6, DENND4C, SMAD2, ZNF776, RALGAPA1, TAF1, BRWD1, TAOK1, HYCC2, ARFGEF1, CEP192, UBE3A,
SMCHD1, ZNF141, SMG1P2, MED13, ZZZ3, OTULIN, CH17-472G23.4, COL19A1, ZNF91, SNX13, TULP4, AP5M1, PUS7L, BRWD3, AVL9, ZNF638, ANKRD20A19P, BLTP1, FBXL4, MLLT10, ZNF280D, ZNF124, MORC3, RELCH, ZNF549,
AKR1B15, ZNF780B, ZNF805, UBR1, ZNF780A, PIK3C3, SMG1, CCSAP, ZNF12, ZNF782, ZNF484, RMDN2, ARHGAP5, RP11-536C10.3, BCLAF3, GNAI3, PCF11, FBXW11, B4GALNT2, MAP3K1, PGGT1B, ZBTB44, NAB1, MON2, TTBK2,
FAM135A, ZBED6, ZNF736, FAM149B1, RGPD8, UBR3, RP5-1021I20.4, STAG1, ACVR2A, EIF2AK3, TASOR2, USP34, CYLD, AQR, TRAPPC11, RP11-9J18.1, UBR2, CH17-64J14.4, ZNF140, PDE4DIP, PIK3C2A, SPG11, ZBTB37, SBF2, UNC80,
AC092881.1, ARID2, ZNF525, CHD1, BRAF, KANSL1L, JMJD1C, PDK1, SLC35F5, ZSCAN30, PANK3, NHLRC2, USP33, SETX, NUP133, VPS13A, SKIL, DYRK1A, CTD-2331H12.8, TOGARAM1, TESPA1, ATXN7, PAXBP1, ZNF322, UBR5,
RASGRP1, USP6NL, NCBP1, CLASP2, MTAP, ZNF254, FAM47E, HECTD1, DENND4A, ATE1, ZNF407, CCSER1, HEATR5B, NDUFS1, DGKG, USP24, TET2, TRAPPC8, DYRK2, ZNF17, ZNF845, ZNF644, OPA1, PDS5A, LRBA,
SPAG9, ATF7IP, DNAJB14, WRN, ATP10D, PGM3, RANBP2, SLC35A3, USP31, ARL5A, PTPRK, RASA1, NCOA2, MAB21L3, ZNF493, PHF3, PHC3, ZNF207, DICER1, PTEN, EFL1, ASH1L, ZNF441, ZMYM2, ZNF460,
SYNJ2BP, ERBIN, CDC42EP3P1, HERC1, LIN7C, ZC3H11A, ZMYM4, ZNF33B, RP11-453N18.1, RAB11FIP1P1, XPO4, CAPN7, SMURF2, MBOAT1, TPP2, VPS54, AL023806.1, PPIP5K2, CARINH, RNF169, PFN1P2, ZDHHC21, HEATR5A, PIAS2, LATS1,
RIF1, ATP7A, TBL1XR1, ZNF75D, TPH2, ZNF160, RAPGEF2, PLA2R1, RNF217, BMPR1A, GDAP2, USP15, TRIP11, FBXO38, NCKAP1, ZNF33A, ICE1, TMEM182, SHLD2, ERCC6, WAPL, SNRK, PRR14L, LTN1, CAND1,
ZNF211, SMG1P5, MGA, SP3, STX6, MBNL3, MOB1A, NBEA, RC3H1, VCPIP1, NEGR1, SLC8A1, N4BP2, SMG1P3, LNPEP, ZRANB1, ALG10B, ALS2, MYCBP2, RP11-526A4.1, ATP11B, WDR89, EPG5, FRK, RPRD1A,
ZNF462, ZNF564, ZNF518A, MIER3, LRP6, ERCC6L2, ANKEF1, NF1, CECR7, MCTP2, ZNF256, SOS2, RLIM, INTS6, SECISBP2, RAB3GAP2, ZNF235, CRYBG3, SCAF8, ZFX, FNIP1, DENND6A, NSD3, ATP5F1AP10, WASHC4
